Organism: Homo sapiens
Source: Harmonizome dataset HMDB Metabolites of Enzymes
Set type: metabolite
Association: protein-metabolite associations by manual literature curation
Measurement: association by literature curation

Genes (34):
APOA1, APOA4, APOA5, APOB, APOC3, APOE, CD36, CEL, CES1, CETP, CPT1A, CPT1B, CPT2, DGAT1, DGAT2, LIPA, LIPC, LIPE, LIPF, LIPG, LPL, MGLL, MOGAT1, MOGAT2, MOGAT3,
MTTP, P4HB, PLB1, PNLIP, PNLIPRP1, PNLIPRP2, PNPLA3, PNPLA4, SLC27A1

Gene set: TG(16:1(9Z)/20:4(8Z,11Z,14Z,17Z)/16:1(9Z))
Link: http://www.hmdb.ca/metabolites/HMDB48963
